Cole-Carpenter syndrome
Xenopus laevis, Alliance of Genome Resources disease annotations

An osteogenesis imperfecta characterized by craniosynostosis, communicating hydrocephalus, ocular proptosis, marked postnatal growth failure, and distinctive facial appearance.

Identifier: DOID:0060438
Synonyms: bone fragility with craniosynostosis, ocular proptosis, hydrocephalus, and distinctive facial features
Parent terms: is a hydrocephalus; is a osteogenesis imperfecta; is a syndrome; is a craniosynostosis; is a Eye Abnormalities
Evidence codes: IEA electronic annotation

Associated genes (4):
- p4hb.L (prolyl 4-hydroxylase subunit beta L homeolog): implicated via orthology, IEA based on P4HB (Hsa)
- p4hb.S (prolyl 4-hydroxylase subunit beta S homeolog): implicated via orthology, IEA based on P4HB (Hsa)
- sec24d.S (SEC24 homolog D, COPII coat complex component S homeolog): implicated via orthology, IEA based on SEC24D (Hsa)
- sec24d.L (SEC24 homolog D, COPII coat complex component L homeolog): implicated via orthology, IEA based on SEC24D (Hsa)
